TFDP1 (transcription factor Dp-1)
Homo sapiens, ChEA3 tissue library, prostate

Content: genes co-expressed with the factor in samples of this tissue

Co-expressed genes (300):
PIGU, RACGAP1, RMI2, TPX2, CDCA7, VDAC2, MCM6, NIPA2, AURKA, PSMG1, WDR5, RFWD3, BORA, NRM, UHRF1, MELK, RAE1, CEP55, RRP1B, TUBA1C, UBE2C, PARP2, CCT5, RAN, KIF23,
CDCA4, HROB, DDX39A, CHRAC1, HNRNPAB, MGME1, TYMS, AURKB, UTP4, CDC45, SLC25A43, IDH3B, CDC25B, LMNB2, ITPA, MSANTD3, KPNA2, EMC8, FEN1, PKMYT1, SSRP1, PPM1G, SLBP, PSMD11, PSMB7,
MIS18A, GLA, TOR1A, ESPL1, CPSF3, SAE1, NUP188, YWHAH, PFN1, KIFC1, MAPKAP1, MCM5, MCM4, ARHGAP11A, WDHD1, STOML2, TRIP13, POLD1, BYSL, TCF19, BZW2, TWNK, GTF3C5, SNRPB, IPO5,
CCT7, PRC1, POLE3, MCMBP, ACTL6A, RRM2, WDR76, NIP7, SUPT16H, GTF2H4, EIF5A, HDGF, RGS19, ABCF2, TUBB, PLK1, PPIL1, LAPTM4B, TUBA1B, PSMD2, PWP1, MRPS10, DYNC2I2, YWHAB, CCNB2,
EIF6, DTL, BUB3, PTBP1, PRIM1, ASF1B, FANCG, E2F7, NXT1, TPD52L2, KIF11, KIF20A, TRMT6, DIAPH3, ADK, KIF18B, CDC20, SMC2, RBBP8, UNG, PKM, FBL, ANLN, PSMA7, ADISSP,
CYB5B, SLC71A2, LRR1, ZW10, PHF19, TXN, TPM3, MTHFD1, CDC123, PTDSS1, ALYREF, GGH, ACTR5, RUVBL2, CDK2, CENPO, ERLIN1, CAD, TACC3, PGAM1, HSPBP1, EFTUD2, CBFB, DUT, PHB1,
APEX1, NUDT5, E2F1, PLK4, MAPRE1, NCAPG, DNAAF5, ADRM1, ECT2, TOMM40, BUB1B, LSM12, CKS1B, MTFR2, HCCS, RNF26, THAP11, PCNA, KPNA3, SNRPA, EXOSC5, SUV39H1, KIF4A, PTTG1, PSME3,
XRCC5, PSMB6, MYBL2, FANCA, GART, ARL2BP, MRPL13, HPRT1, MCM7, CCNA2, ELF4, NEIL3, THOC3, TOMM34, TMEM203, ILF2, MSH2, PA2G4, EIF2S2, CIAPIN1, ANP32B, KNSTRN, EHD4, RANBP1, CDCA5,
CENPA, HASPIN, DCAF15, FTSJ1, PCGF6, FJX1, CSTF2, BAK1, LRRC59, SIGMAR1, NOB1, TUBB4B, PRMT5, ALKBH1, MRPL11, NOC4L, DCPS, NUDCD1, TTK, CISD1, TK1, BLM, RAB5IF, CHAF1A, EIF4H,
DHX33, PSMG2, MCM3, IKBIP, EIF2S1, WDR46, SPDL1, AATF, UBAC1, PSMD12, ERAL1, GEMIN5, ZNF367, PFDN2, KIF24, SRSF9, EZH2, BANF1, RFC4, ARL6IP6, SMARCD1, UBA2, CIP2A, NCAPD2, URB2,
CSNK2A1, KIF18A, DTYMK, SRSF2, TIMM23, ST6GALNAC4, ACD, PLIN3, C9orf40, PLP2, MCM2, MRPS2, EXO1, PPP5C, CBR1, SLC25A5, SLC25A3, BUD13, HNRNPM, CTNNAL1, BCL2L12, NCLN, RAC1, PSMD14, YTHDF1,
MED27, CLP1, COX10, AJUBA, GTF3C4, GAPDH, SLC35B2, CCT6A, MRPL4, EMC7, WASF1, PPP4C, MCRS1, PPIA, TROAP, RTN4R, UBR7, DNMT1, C18orf54, NUP85, NUP153, TAP2, HMGA1, RANGAP1, XRCC6
